# leading edge membrane (GO:0031256)

Organism: Homo sapiens
Source: miEAA, GO Annotations indirect mature

microRNAs (120):
- hsa-miR-4441
- hsa-miR-133b
- hsa-miR-764
- hsa-miR-548aq-3p
- hsa-miR-2392
- hsa-miR-4712-3p
- hsa-miR-548d-3p
- hsa-miR-615-3p
- hsa-miR-3187-3p
- hsa-miR-5688
- hsa-miR-4454
- hsa-miR-26b-5p
- hsa-miR-302b-5p
- hsa-miR-4744
- hsa-miR-4270
- hsa-miR-4436a
- hsa-miR-4446-5p
- hsa-miR-1185-5p
- hsa-miR-6721-5p
- hsa-miR-6130
- hsa-miR-5587-5p
- hsa-miR-5000-3p
- hsa-miR-340-3p
- hsa-miR-548x-3p
- hsa-miR-3190-5p
- hsa-miR-3133
- hsa-miR-30c-5p
- hsa-miR-3679-5p
- hsa-miR-940
- hsa-miR-9-5p
- hsa-miR-6843-3p
- hsa-miR-6845-5p
- hsa-miR-6131
- hsa-miR-484
- hsa-miR-6133
- hsa-miR-588
- hsa-miR-6127
- hsa-miR-302d-5p
- hsa-miR-1250-3p
- hsa-miR-6875-5p
- hsa-miR-6862-5p
- hsa-miR-6762-5p
- hsa-miR-1227-5p
- hsa-miR-218-5p
- hsa-miR-877-3p
- hsa-miR-548bb-3p
- hsa-miR-6754-5p
- hsa-miR-30a-5p
- hsa-miR-6827-3p
- hsa-miR-335-5p
- hsa-miR-548c-3p
- hsa-miR-548aj-3p
- hsa-miR-1197
- hsa-miR-605-3p
- hsa-miR-1224-3p
- hsa-miR-6757-5p
- hsa-miR-149-5p
- hsa-miR-34a-5p
- hsa-miR-486-3p
- hsa-miR-3663-5p
- hsa-miR-128-1-5p
- hsa-miR-548z
- hsa-miR-16-5p
- hsa-miR-520d-3p
- hsa-miR-4253
- hsa-miR-302c-5p
- hsa-miR-4526
- hsa-miR-6801-5p
- hsa-miR-6734-5p
- hsa-miR-3155a
- hsa-miR-1283
- hsa-miR-98-5p
- hsa-miR-124-3p
- hsa-miR-6129
- hsa-let-7b-5p
- hsa-miR-193b-3p
- hsa-miR-8063
- hsa-miR-935
- hsa-miR-3126-5p
- hsa-miR-6877-5p
- hsa-miR-7849-3p
- hsa-miR-1226-5p
- hsa-miR-548s
- hsa-miR-1286
- hsa-miR-548j-3p
- hsa-miR-548h-3p
- hsa-miR-888-3p
- hsa-miR-3934-5p
- hsa-miR-3622b-5p
- hsa-miR-4510
- hsa-miR-3155b
- hsa-miR-6849-3p
- hsa-miR-548am-3p
- hsa-miR-548ac
- hsa-miR-4701-5p
- hsa-miR-548ae-3p
- hsa-miR-1255b-5p
- hsa-miR-423-3p
- hsa-miR-200a-3p
- hsa-miR-4684-5p
- hsa-miR-186-5p
- hsa-miR-338-3p
- hsa-miR-5187-5p
- hsa-miR-6834-5p
- hsa-miR-6848-3p
- hsa-miR-20a-5p
- hsa-miR-6771-3p
- hsa-miR-1255a
- hsa-miR-4435
- hsa-miR-495-3p
- hsa-miR-125a-3p
- hsa-miR-548ah-3p
- hsa-miR-141-3p
- hsa-miR-3605-5p
- hsa-miR-211-3p
- hsa-miR-128-2-5p
- hsa-miR-1182
- hsa-miR-3660
- hsa-miR-3675-5p
- hsa-miR-4509
